Organism: Mus musculus
Source: miEAA, miRPathDB GO Biological process mature

microRNAs (6):
- mmu-miR-135a-5p
- mmu-miR-135b-5p
- mmu-miR-23b-3p
- mmu-miR-532-5p
- mmu-miR-582-5p
- mmu-miR-615-5p

microRNA set: establishment of protein localization to organelle
